Growth hormone synthesis, secretion and action
Rattus norvegicus, miEAA, KEGG mature

microRNAs (18):
- rno-miR-30c-1-3p
- rno-let-7a-5p
- rno-miR-350
- rno-miR-29a-3p
- rno-miR-1-3p
- rno-miR-320-3p
- rno-miR-24-3p
- rno-miR-206-3p
- rno-miR-290
- rno-miR-17-5p
- rno-miR-124-3p
- rno-miR-384-5p
- rno-miR-30e-5p
- rno-miR-98-5p
- rno-miR-181a-5p
- rno-miR-19b-3p
- rno-miR-30a-5p
- rno-miR-139-5p
